# MP_ENHANCED_MUSCLE_REGENERATION

Organism: Mus musculus
Source: MSigDB 2026.2.Mm, Mammalian Phenotype Ontology

increase in the renewal, repair, and/or regrowth of muscle tissue following injury or disease

Members (16):
Arhgef3, Asnsd1, Capn6, Cd163, Col15a1, Creb1, Dmpk, Elmo2, Gjd4, Gt(ROSA)26Sor, Lama2, Myoz1, Pfkm, Spaar, Stim1, Tmem182

Exact source: MP:0013161
